Organism: Caenorhabditis elegans
Source: WormEnrichr library Coexpression Predicted GO Biological Process 2018
Set type: genes predicted for the term from their co-expression with genes already linked to it

Genes (200):
flp-9, kvs-1, bug-1, gcy-15, mec-7, glr-5, lgc-58, unc-79, gpa-2, npr-1, rbf-1, twk-43, mod-1, unc-64, capa-1, glr-1, gpa-7, ceh-24, tyra-3, cal-4, glc-3, M03C11.1, ckr-2, unc-41, ida-1,
unc-18, unc-14, lgc-46, flp-12, cdka-1, K09E9.4, trp-1, odr-2, tag-180, pde-3, dop-6, trp-2, ubc-21, F10E7.9, aex-3, ubc-17, mec-1, mec-18, tig-2, unc-77, lron-14, npr-18, ser-2, kcnl-2, unc-43,
cpna-5, nac-3, sta-1, egl-2, ptp-3, ser-3, pdfr-1, sbt-1, tax-6, egl-8, tmc-1, rimb-1, qui-1, cmk-1, mec-2, lgc-57, egl-3, scd-2, aex-6, eat-4, mps-1, flp-18, ncx-4, F21D12.3, unc-17,
kin-1, unc-58, kcc-2, rgs-3, cha-1, cdkl-1, avr-14, cka-2, snt-7, npr-3, unc-104, lgc-41, npr-28, lgc-4, plc-1, npr-4, unc-10, tbc-18, olrn-1, ckk-1, mec-17, amt-3, cat-1, daf-37, gpa-14,
lgc-56, rga-6, snt-3, tom-1, lite-1, aat-5, pag-3, npr-27, unc-103, klu-1, che-12, unc-36, frm-3, nlp-1, acr-12, lgc-39, flp-7, madd-4, egl-36, gpa-3, mec-9, daf-5, flp-1, F43C9.2, camt-1,
ser-7, snn-1, gcy-8, nca-2, egl-47, pde-1, acy-2, trk-1, egl-21, syd-1, nmr-1, gbb-1, ccb-1, lgc-30, ptl-1, gcy-18, cpna-4, pde-4, dyn-1, gar-2, slo-2, dop-5, twk-29, mec-4, snt-1,
cwp-5, acy-1, sad-1, acr-19, sng-1, sol-1, unc-13, dop-1, acr-2, sulp-1, unc-9, jnk-1, lgc-38, cab-1, dat-1, glr-3, clip-1, unc-7, twk-17, nlp-14, mgl-3, irk-1, unc-73, cle-1, unc-25,
gar-1, unc-47, mec-10, lim-4, tbc-8, rab-37, npr-16, gpcp-1, dgk-1, unc-2, F54C9.7, tbc-16, tyra-2, dop-3, snet-1, gnrr-4, abts-3, unc-80, dop-2, cho-1, snt-4, marc-5, tpa-1, rab-3, gbb-2

Gene list: adenylate cyclase-activating adrenergic receptor signaling pathway (GO:0071880)
